Organism: Homo sapiens
Source: Harmonizome dataset Achilles Cell Line Gene Essentiality Profiles
Set type: cell line
Association: gene-cell line associations by sensitivity of cell line to gene knockdown
Measurement: relative cell proliferation

Increased fitness (333):
BMP7, OR51F2, PAQR5, ABHD16A, BNC2, OR3A1, RHOA, VHLL, MICAL2, FBH1, EPHA5, DPM1, CDKL1, TGFBR3, HARS1, TBC1D8, TIAM1, TIGD6, STX19, ACACA, SSBP4, LTK, RAB1B, ADAMTS1, INSRR,
ATP1A3, LPAR2, DNAJC7, H3C1, CLSTN2, ZNF345, S100A13, PREX1, DAP, FBXO24, CTCF, AGAP3, TCEA1, MDK, ZNF563, DEPP1, OR4D1, C1QA, CD84, RAF1, FOXA1, ENPP5, LYRM7, CENPF, CLCA2,
EGFL7, EFNA3, DMRT1, METTL14, RET, PSAP, RANBP9, ZNF250, ZBTB40, LIMK2, SLC37A1, NAPSA, PTPRCAP, TRPC4, PCYOX1, CBLL1, ETV6, EML2, ITPKA, STEAP3, MS4A7, UGT1A7, DDX3X, SLC17A7, DPP6,
PHF1, HS3ST5, AP3S2, GUSBP1, UBE2J1, SEC24D, RBM47, NFKBIB, ARPIN-AP3S2, FGFR3, FGF22, ULBP3, ACKR5, ZNF513, SORD, ADAMTSL4, MYLK3, OTUD7B, CHRNA3, PKD2, TUBB2A, GNA11, HCAR2, PAWR, PPA1,
TCF7, ASNS, LRPPRC, NUAK1, SMG1, DGKA, PARP10, KLRA1P, AFF1, UBE2I, PHACTR4, HCN1, QTRT2, CCL5, SPHK1, IL2RA, EN2, LRP11, TRPM3, NCLN, CDO1, UGT1A5, NTSR2, CLNK, BAG1,
NMNAT1, ZNF417, HRH2, CADM3, CDKN1C, ARSF, RTF1, IRF6, PSTPIP2, GRIA4, DIO2, AKT3, ERCC8, BPTF, FXYD2, PDE6D, OR52W1, ZNF692, TCERG1L, UTRN, ITGAL, MRGPRF, ZNF141, GRIN2A, TRAF3,
KIF17, FBXW7, SIRT3, IKBKB, TAF8, DFFA, ABCD3, CDC42, CD59, RNF183, TPM2, ICAM4, TULP4, STRN, MTMR12, RPH3A, WHR1, AJAP1, FBXL5, XPOT, SLC2A3, AWAT2, GPR143, TMF1, HNRNPA1L2,
ZNF619, OR2H1, TAF4, ZNF227, PTDSS2, PROC, LUZP4, OR13A1, POLB, MEX3C, KCNIP4, SHPRH, ZNF77, FGF13, RGS18, CYP1A2, NOXA1, MMP24, NDUFA9, ENC1, C1orf87, NRIP3, MXI1, ERBIN, LIMS1,
PRPSAP2, MAP3K21, NCBP1, SLA2, PISD, KRT79, KPNA3, PRDM4, ROCK1, NT5C1B-RDH14, HAAO, MMD2, ADCK5, LRRFIP1, EFEMP1, NIT1, MTMR14, ELAVL1, UGT1A1, FFAR2, ST8SIA2, NDST1, ZNF584, BPNT2, SUMO2,
PIGK, ZMYND11, ZNRF2, CBX6, HES6, SCRT1, CYP26A1, EGFL6, POFUT1, STAMBPL1, ACSS1, ATP5F1C, TXNDC15, GCM1, PLOD2, SEC22C, SLC17A5, MSANTD2, EFHC1, ALG13, IFNA4, RNF25, TNFRSF10D, CNGA3, CNBP,
ADGRE3, KCNJ15, CACNA2D4, AK3, NDUFV2, WDR11, HLA-DMB, SLC12A5, POU4F3, NOX4, IKBKG, TAF2, ZNF555, MAP4K3, CCNDBP1, GRIN2B, ZNF587, OR7A5, MS4A6E, VAMP7, EPM2A, ZCCHC3, E4F1, IL17C, SHC4,
JMJD6, MVD, GATAD1, ALDH1A3, DECR1, MDC1, ARHGEF12, ABO, SLC39A5, IL10, H2AC17, MAPRE2, ZNFX1, TMLHE, IL27RA, CTDSP1, NPHP4, VPS11, DDOST, GALNT6, SEMA5A, EIF3H, AADAT, SMAD2, KRTAP5-2,
PRODH, ADAMDEC1, MFHAS1, KRT3, NES, GUK1, GLYR1, CD200R1, OXCT1, GAD2, SP3, SLC27A6, CALU, GUCY1A2, PDAP1, NGF, LHX5, SRSF2, LAD1, HPGDS, TRIM33, KLRB1, BRWD1, SRPRB, AKAP8,
LCK, EIF3E, TCF19, ZNF154, HUWE1, GJA4, SERHL2, SPNS1

Decreased fitness (326):
PIP5K1C, NTRK1, TGIF1, ZNF701, AKR1E2, PRF1, SSX1, SLC26A11, ZNF468, PSMA8, CD163, ACVR2B, GLUD1, ANXA8L1, NMNAT3, NPM1, SGK1, AMD1, BAZ1B, PLA2G4B, TFAP2C, PMVK, TAL1, GRM8, WWP2,
GPX6, HPCAL1, GNGT2, SNRPB2, DPP3, USP17L3, EIF3G, CARD14, ZC3HC1, ATIC, ASMTL, PSMC6, SLC2A4, ISY1-RAB43, JMJD7-PLA2G4B, WBP11, CDKL4, DAG1, SNW1, ARHGEF4, ZNF200, PSMA1, VPS28, SYTL2, ISX,
DPP8, DMTF1, IRF2BP2, MUCL3, BBS4, ZNF8, IGBP1, NAPG, TSHZ1, NUMBL, ISY1, PRDM2, SLC35H1, SNRPG, CNKSR2, PTGDS, PSMA4, PSMB3, EIF3I, SF3A2, BRSK2, PSMD13, ATP6V1B2, WDR18, GRK2,
ANXA8, IREB2, SLC34A3, RBM39, GTPBP1, GLP2R, TPSG1, DLX3, DTX1, MBL2, PRMT6, IRX3, ATN1, UBE2G1, ZNF146, HOXC11, ERH, ATP2C2, MCHR2, CLEC2D, CABP5, MED1, TSG101, SCN11A, PTEN,
DEGS1, NFATC2, SSH3, RBM22, PPP1R12A, NACA4P, LONP1, EEF1A1, PAK1IP1, SNU13, GMIP, RETSAT, SPRY4, ACTB, NFRKB, HGS, RNASE4, SUPV3L1, DNAJC12, SIN3B, PAF1, FAF1, IMPDH2, GLUL, GJA3,
NFX1, KATNB1, NEDD4, XAB2, FPGT, NACA, RPL7, WARS1, TNPO1, B3GNT4, CHEK1, EFTUD2, MCM2, RBM17, HMGB1, SLC17A2, TAAR6, HOXA9, NEDD8, PRTN3, ARIH1, HELLS, TRIM26, DHX15, CYB561,
PTPRF, ARHGAP29, NUCKS1, MSRA, TLR5, H2AJ, ZNF585A, UCK2, PPP3CB, ALDH9A1, MOS, TTF2, PRPF19, RAB31, RAB19, POU3F4, BCCIP, CDC40, KRT24, LIG4, ZNF484, FZD8, P3H2, TNFAIP8, CHST1,
TEAD3, FAF2, PSMA3, PTDSS1, WFDC10B, CCT6A, DDX21, MAT2B, UBC, PZP, ATP6V1G2, SF3B1, AP3S1, MAGED1, CIB2, IL25, PPWD1, PTGR3, NACA2, IARS1, LAMB3, H2AC13, DMAP1, MAP3K7, ZNF525,
RARS2, SECISBP2L, HDGFL3, GPR22, FBXL19, SRD5A1, PBK, FTH1P3, MET, H2BC13, ITPK1, TRAF1, PNLIP, ZNF420, CXCR3, MAPKAPK5, SRCAP, SRRM1, ALPG, SLC6A8, MTOR, ZNF576, MERTK, MAN2B1, CDK11B,
PRCC, ZNF845, UGP2, PPFIBP1, BPGM, RNF212, PSAT1, CAPZB, PTGER3, RGS11, ATP2B1, SMU1, IPMK, RAC1, RPSA, LYVE1, USP10, COXFA4L2, GRB2, OR8S1, PON2, USP39, RHOQ, UBE2R2, NEK1,
MGAT3, PSMA7, SRGAP2, SRP9, SLC25A3, SMPD1, GZMM, CSTB, HNRNPU, RDH10, CALM2, MYBBP1A, BMP6, NELL1, CUTC, IFT27, CDK4, PTBP1, RNF40, ELP4, CBX4, CXCL10, SLCO1B7, ARHGAP1, FBXO17,
PSMC3, CIB3, PFDN1, ADA2, POT1, IL16, PPP2R2D, CHID1, TMX3, AFG3L2, SF3B2, CACNG4, GLIS1, RPS15, TFAP2A, LARS1, ADSS1, BATF2, NDUFB6, PAK5, SAFB, ZNF275, PRICKLE1, PHF6, PHB1,
GPN3, CDS1, FUBP1, PRDX3, CPSF1, USP13, RPSA2, DHX9, PTENP1, RNF34, PAFAH1B1, PIK3R6, DDR2, UBB, ARG1, RNF167, MAT1A, TCOF1, PTPRM, SLC25A12, IL7, IRAK4, HLA-DPA1, SOX6, PPM1M,
CHEK2P2

Gene list: HCC1954
